Organism: Homo sapiens
Source: Harmonizome dataset Allen Brain Atlas Adult Human Brain Tissue Gene Expression Profiles
Set type: tissue
Association: gene-tissue associations by differential expression of gene across tissues
Measurement: gene expression by microarray

High expression (12):
- ASGR2 (asialoglycoprotein receptor 2)
- PRAP1 (proline rich acidic protein 1)
- CRYGN (crystallin gamma N)
- KRT5 (keratin 5)
- TNFRSF14 (TNF receptor superfamily member 14)
- SMIM24 (small integral membrane protein 24)
- TEX29 (testis expressed 29)
- MUCL1 (mucin like 1)
- TNNT2 (troponin T2, cardiac type)
- OTOGL (otogelin like)
- GPR20 (G protein-coupled receptor 20)
- AQP9 (aquaporin 9)

Low expression (13):
FBXW8, TTR, ZNF491, LOC440570, TMPRSS7, TRIM74, TNK1, IL17RE, DKKL1, GFI1B, CPZ, NPPB, TREML1

Gene list: superior frontal gyrus, left, lateral bank of gyrus
